# Diphtheria

Organism: Homo sapiens
Source: Enrichr library Rare Diseases GeneRIF ARCHS4 Predictions
Set type: genes associated with a disease
Resource: https://www.ncbi.nlm.nih.gov/gene/about-generif

Genes (200):
SERPINB2, PLAUR, GRAMD1A, TYMP, DTX3L, HCK, NCF2, LYN, OGFR, SPHK1, LILRB4, IFI35, DHX58, SLC2A6, CLEC4E, RSAD2, ADORA2A, TRIM25, TOM1, SAMD9, ARAP1, EHD1, HLA-E, GPR84, SOCS3,
DUSP5, CYTH1, IL27, NFKBIE, IL15RA, CTSS, RASSF5, PTPN1, SRC, CLCF1, EFHD2, IFIH1, RIPK1, BCL3, OASL, FGR, CXCL8, HELZ2, CASP5, IRF9, CMPK2, AMPD3, OAS1, CD68, TNFAIP2,
SIGLEC1, IFIT2, TLR8, NINJ1, ICAM1, CHST15, VAV1, PILRA, LITAF, PARP10, LILRB3, GRN, IL10RA, THEMIS2, RHOG, SUSD6, IL1B, PIK3AP1, PARP14, ELF4, CD4, GPR132, USP12, TNF, MX1,
FMNL1, PFKFB3, PPP1R18, TNFRSF1B, ZC3H12A, CD274, SQOR, ZNFX1, LILRB1, AQP9, RNF19B, STAT6, SLC15A3, CTSZ, UNC93B1, IFIT3, GBP2, FCGRT, PARP12, NFKB2, DRAM1, ACOD1, PIM3, TNFRSF14, IL1RN,
CCR5, SECTM1, NCF1, MMP19, ADAM8, SOD2, OSCAR, LILRB2, NEURL3, PTGS2, NIPAL4, MGAT1, NOD2, CSF2RB, GMIP, ISG20, LCP2, ARHGAP27, LCP1, ELL, LILRA6, IER3, LACTB, AP5B1, BATF2,
SLC43A2, MSC, TCIRG1, TNIP1, NAMPT, CYTH4, PRKCD, EMILIN2, SBNO2, DDX60L, APOBR, C5AR1, CCR1, NLRC5, SMAP2, MAPKAPK2, SOCS1, SIGLEC9, IRF5, MAP2K3, MYO1G, PLEKHO2, HLA-A, IFNGR2, TNFAIP8,
HLA-B, RELB, TLR2, TAP1, ITGAX, ADGRE2, IL4R, NCF1C, BCL2A1, ADPRH, FFAR3, MX2, SIRPA, IRF7, GBP1, OAS2, SPI1, CD40, IRAK2, IRF1, NCF1B, GK, ACSL1, LAP3, APOL6,
MOB3C, SLAMF7, NFKB1, LAPTM5, STK40, N4BP1, CXCL3, CCRL2, PIK3R5, SLAMF1, MAN2B1, HCLS1, SAMSN1, TMEM127, PML, EPSTI1, TICAM1, CEBPB, LGALS9, STX11, HCAR2, APOL2, VASP, TRAF1, MYO9B
